Organism: Gallus gallus
Source: Gene Ontology annotations
Aspect: biological process
Evidence codes: IBA biological aspect of ancestor; IEA electronic annotation

Genes annotated directly (5):
- ABCB6 (ATP binding cassette subfamily B member 6): involved in, IEA
- HPS1 (HPS1, biogenesis of lysosomal organelles complex 3 subunit 1): involved in, IBA; IEA
- HPS4 (HPS4, biogenesis of lysosomal organelles complex 3 subunit 2): involved in, IBA; IEA
- RAB32 (RAB32, member RAS oncogene family): involved in, IEA
- RAB38 (RAB38, member RAS oncogene family): involved in, IEA

GO term: melanosome assembly
The aggregation, arrangement and bonding together of a set of components to form a melanosome, a tissue-specific, membrane-bounded cytoplasmic organelle within which melanin pigments are synthesized and stored.
Identifier: GO:1903232
Synonyms: melanosome formation
Parent terms: is a melanosome organization; is a organelle assembly
